GO term: regulation of lamellocyte differentiation
Species: Drosophila melanogaster
Database: Gene Ontology annotations
Description: Any process that modulates the frequency, rate or extent of lamellocyte differentiation. Lamellocytes differentiate massively in the lymph glands after parasitization and are large flat cells devoted to encapsulation of invaders too large to be phagocytosed by plasmatocytes.
Identifier: GO:0035203
Parent terms: is a regulation of hemocyte differentiation; is a regulation of hemopoiesis
Regulates: regulates lamellocyte differentiation
Child terms with annotated genes: negative regulation of lamellocyte differentiation (9); positive regulation of lamellocyte differentiation (1)
Aspect: biological process
Evidence codes: IMP mutant phenotype

Genes annotated directly (1):
- kn (knot): involved in, IMP PMID:15314643

Further genes annotated to more specific terms (10):
cher, Ser, lwr, Pi3K92E, N, neur, He, CSN5, heix, Pten
